GO term: positive regulation of NK T cell differentiation
Species: Canis lupus familiaris
Database: Gene Ontology annotations
Description: Any process that activates or increases the frequency, rate or extent of natural killer T cell differentiation.
Identifier: GO:0051138
Synonyms: positive regulation of natural killer T cell differentiation; positive regulation of natural T cell differentiation; positive regulation of NK T lymphocyte differentiation; positive regulation of NK T-cell differentiation; positive regulation of NK T-lymphocyte differentiation; positive regulation of NKT cell differentiation
Parent terms: is a positive regulation of alpha-beta T cell differentiation; is a regulation of NK T cell differentiation
Regulates: positively regulates NK T cell differentiation
Aspect: biological process
Evidence codes: IEA electronic annotation

Genes annotated directly (1):
- ZBTB16 (zinc finger and BTB domain containing 16): involved in, IEA
